Organism: Homo sapiens
Source: Human Phenotype Ontology gene annotations

Genes with this phenotype in their diseases (105):
- AICDA (activation induced cytidine deaminase): hyper-IgM syndrome type 2 (OMIM:605258, 18/18)
- ALG12 (ALG12 alpha-1,6-mannosyltransferase): ALG12-congenital disorder of glycosylation (OMIM:607143, 2/2)
- ARHGEF1 (Rho guanine nucleotide exchange factor 1): immunodeficiency 62 (OMIM:618459, 2/2)
- ATM (ATM serine/threonine kinase): ataxia telangiectasia (OMIM:208900)
- B2M (beta-2-microglobulin): hypoproteinemia, hypercatabolic (OMIM:241600, 4/4)
- BACH2 (BACH transcriptional regulator 2): immunodeficiency 60 (OMIM:618394, 2/3)
- BLM (BLM RecQ like helicase): Bloom syndrome (OMIM:210900); Bloom syndrome (ORPHA:125, frequent)
- BLNK (B cell linker): agammaglobulinemia 4, autosomal recessive (OMIM:613502, 1/1)
- BTK (Bruton tyrosine kinase): Bruton-type agammaglobulinemia (OMIM:300755, 2/3)
- CASP10 (caspase 10): Autoimmune lymphoproliferative syndrome (ORPHA:3261, occasional)
- CASP8 (caspase 8): autoimmune lymphoproliferative syndrome type 2B (OMIM:607271, 1/2)
- CBLB (Cbl proto-oncogene B): autoimmune disease, multisystem, infantile-onset, 3 (OMIM:620430, 1/3)
- CD19 (CD19 molecule): immunodeficiency, common variable, 2 (OMIM:240500, 4/5)
- CD247 (CD247 molecule): T-B+NK+ severe combined immunodeficiency due to CD3delta/CD3epsilon/CD3zeta deficiency (ORPHA:169160, frequent)
- CD3D (CD3 delta subunit of T-cell receptor complex): T-B+NK+ severe combined immunodeficiency due to CD3delta/CD3epsilon/CD3zeta deficiency (ORPHA:169160, frequent)
- CD3E (CD3 epsilon subunit of T-cell receptor complex): T-B+NK+ severe combined immunodeficiency due to CD3delta/CD3epsilon/CD3zeta deficiency (ORPHA:169160, frequent)
- CD40 (CD40 molecule): hyper-IgM syndrome type 3 (OMIM:606843)
- CD40LG (CD40 ligand): hyper-IgM syndrome type 1 (OMIM:308230, 6/6)
- CD79B (CD79b molecule): agammaglobulinemia 6, autosomal recessive (OMIM:612692, 2/2)
- CNBP (CCHC-type zinc finger nucleic acid binding protein): myotonic dystrophy type 2 (OMIM:602668, 1/1)
- CR2 (complement C3d receptor 2): immunodeficiency, common variable, 2 (OMIM:240500, 4/5)
- CSNK2A1 (casein kinase 2 alpha 1): Okur-Chung neurodevelopmental syndrome (OMIM:617062, 1/5)
- CTLA4 (cytotoxic T-lymphocyte associated protein 4): Autoimmune lymphoproliferative syndrome due to CTLA4 haploinsuffiency (ORPHA:436159, frequent); autoimmune lymphoproliferative syndrome due to CTLA4 haploinsufficiency (OMIM:616100, 42/116)
- CTPS1 (CTP synthase 1): combined immunodeficiency due to CTPS1 deficiency (OMIM:615897, 4/5)
- CXCR4 (C-X-C motif chemokine receptor 4): WHIM syndrome 1 (OMIM:193670)
- DCLRE1C (DNA cross-link repair 1C): T-B-NK+ severe combined immunodeficiency due to DCLRE1C deficiency (ORPHA:275, frequent); Omenn syndrome (OMIM:603554, 1/1)
- DOCK11 (dedicator of cytokinesis 11): autoinflammatory disease, multisystem, with immune dysregulation, X-linked (OMIM:301109, 1/4)
- EPG5 (ectopic P-granules 5 autophagy tethering factor): Vici syndrome (OMIM:242840, 5/27); Vici syndrome (ORPHA:1493, occasional)
- ERCC2 (ERCC excision repair 2, TFIIH core complex helicase subunit): trichothiodystrophy 1, photosensitive (OMIM:601675)
- EXTL3 (exostosin like glycosyltransferase 3): Skeletal dysplasia-T-cell immunodeficiency-developmental delay syndrome (ORPHA:508533, occasional); immunoskeletal dysplasia with neurodevelopmental abnormalities (OMIM:617425, 1/1)
- FAS (Fas cell surface death receptor): Autoimmune lymphoproliferative syndrome (ORPHA:3261, occasional)
- FASLG (Fas ligand): Autoimmune lymphoproliferative syndrome (ORPHA:3261, occasional)
- FNIP1 (folliculin interacting protein 1): immunodeficiency 93 and hypertrophic cardiomyopathy (OMIM:619705, 2/3)
- ICOS (inducible T cell costimulator): immunodeficiency, common variable, 2 (OMIM:240500, 4/5); immunodeficiency, common variable, 1 (OMIM:607594, 5/5)
- IGHG2 (immunoglobulin heavy constant gamma 2 (G2m marker)): Recurrent infections associated with rare immunoglobulin isotypes deficiency (ORPHA:183675, occasional)
- IGKC (immunoglobulin kappa constant): Recurrent infections associated with rare immunoglobulin isotypes deficiency (ORPHA:183675, occasional)
- IKBKG (inhibitor of nuclear factor kappa B kinase regulatory subunit gamma): ectodermal dysplasia and immunodeficiency 1 (OMIM:300291, 2/2); Hypohidrotic ectodermal dysplasia with immunodeficiency (ORPHA:98813, occasional); autoinflammatory disease, X-linked (OMIM:301081, 3/4)
- IL21 (interleukin 21): IL21-related infantile inflammatory bowel disease (OMIM:615767, 1/1)
- IL2RG (interleukin 2 receptor subunit gamma): T-B+NK- severe combined immunodeficiency due to gamma chain deficiency (ORPHA:276, frequent); T-B+ severe combined immunodeficiency due to gamma chain deficiency (OMIM:300400)
- IL6R (interleukin 6 receptor): hyper-IgE recurrent infection syndrome 5, autosomal recessive (OMIM:618944, 2/2)
- IL6ST (interleukin 6 cytokine family signal transducer): hyper-IgE recurrent infection syndrome 4A, autosomal dominant (OMIM:619752, 2/12)
- IRF2BP2 (interferon regulatory factor 2 binding protein 2): immunodeficiency, common variable, 14 (OMIM:617765, 3/3)
- ITK (IL2 inducible T cell kinase): lymphoproliferative syndrome 1 (OMIM:613011, 2/3)
- ITPR3 (inositol 1,4,5-trisphosphate receptor type 3): immunodeficiency 133 (OMIM:621254, 3/4)
- JAK3 (Janus kinase 3): T-B+NK- severe combined immunodeficiency due to JAK3 deficiency (ORPHA:35078, occasional)
- LCK (LCK proto-oncogene, Src family tyrosine kinase): severe combined immunodeficiency due to LCK deficiency (OMIM:615758, 1/1)
- LIG1 (DNA ligase 1): immunodeficiency 96 (OMIM:619774, 6/6)
- LRBA (LPS responsive beige-like anchor protein): combined immunodeficiency due to LRBA deficiency (OMIM:614700, 10/14)
- MAN2B2 (mannosidase alpha class 2B member 2): Congenital disorder of glycosylation, type 1EE (OMIM:621140, 1/1)
- MAP3K14 (mitogen-activated protein kinase kinase kinase 14): immunodeficiency 112 (OMIM:620449, 2/2)
- MGAT2 (alpha-1,6-mannosyl-glycoprotein 2-beta-N-acetylglucosaminyltransferase): MGAT2-CDG (ORPHA:79329, occasional)
- MOGS (mannosyl-oligosaccharide glucosidase): MOGS-CDG (ORPHA:79330, occasional)
- NAE1 (NEDD8 activating enzyme E1 subunit 1): neurodevelopmental disorder with dysmorphic facies and ischiopubic hypoplasia (OMIM:620210, 2/4)
- NBN (nibrin): Nijmegen breakage syndrome (OMIM:251260, 1/1)
- NFKB2 (nuclear factor kappa B subunit 2): immunodeficiency, common variable, 10 (OMIM:615577, 4/4)
- NFKBIA (NFKB inhibitor alpha): Hypohidrotic ectodermal dysplasia with immunodeficiency (ORPHA:98813, occasional)
- NHEJ1 (non-homologous end joining factor 1): Cernunnos-XLF deficiency (OMIM:611291, 8/10)
- OTULIN (OTU deubiquitinase with linear linkage specificity): autoinflammation, panniculitis, and dermatosis syndrome, autosomal dominant (OMIM:621030, 1/1)
- PIK3CD (phosphatidylinositol-4,5-bisphosphate 3-kinase catalytic subunit delta): immunodeficiency 14b, autosomal recessive (OMIM:619281, 3/3)
- PIK3CG (phosphatidylinositol-4,5-bisphosphate 3-kinase catalytic subunit gamma): immunodeficiency 97 with autoinflammation (OMIM:619802, 1/2)
- PIK3R1 (phosphoinositide-3-kinase regulatory subunit 1): immunodeficiency 36 with lymphoproliferation (OMIM:616005, 4/4)
- PMM2 (phosphomannomutase 2): PMM2-congenital disorder of glycosylation (OMIM:212065)
- POLD1 (DNA polymerase delta 1, catalytic subunit): immunodeficiency 120 (OMIM:620836, 3/4)
- POLD3 (DNA polymerase delta 3, accessory subunit): immunodeficiency 122 (OMIM:620869, 1/2)
- PRIM1 (DNA primase subunit 1): primordial dwarfism-immunodeficiency-lipodystrophy syndrome (OMIM:620005, 5/5)
- PSMB9 (proteasome 20S subunit beta 9): proteasome-associated autoinflammatory syndrome 6 (OMIM:620796, 1/3)
- PTPRC (protein tyrosine phosphatase receptor type C): immunodeficiency 105 (OMIM:619924, 2/2)
- RAC2 (Rac family small GTPase 2): immunodeficiency 73b with defective neutrophil chemotaxis and lymphopenia (OMIM:618986, 3/3); immunodeficiency 73c with defective neutrophil chemotaxis and hypogammaglobulinemia (OMIM:618987, 2/2)
- RAG1 (recombination activating 1): T-B-NK+  severe combined immunodeficiency due to complete RAG1/2 deficiency (ORPHA:331206, very frequent); combined cellular and humoral immune defects with granulomas (OMIM:233650); Omenn syndrome (OMIM:603554, 1/1)
- RAG2 (recombination activating 2): T-B-NK+  severe combined immunodeficiency due to complete RAG1/2 deficiency (ORPHA:331206, very frequent); combined cellular and humoral immune defects with granulomas (OMIM:233650); Omenn syndrome (OMIM:603554, 1/1)
- RASGRP1 (RAS guanyl releasing protein 1): immunodeficiency 64 (OMIM:618534, 1/1)
- REL (REL proto-oncogene, NF-kB subunit): immunodeficiency 92 (OMIM:619652, 1/1)
- RFX5 (regulatory factor X5): MHC class II deficiency 5 (OMIM:620818)
- RFXANK (regulatory factor X associated ankyrin containing protein): MHC class II deficiency 2 (OMIM:620815, 1/1)
- RFXAP (regulatory factor X associated protein): MHC class II deficiency 4 (OMIM:620817, 4/4)
- RNF168 (ring finger protein 168): RIDDLE syndrome (OMIM:611943); RIDDLE syndrome (ORPHA:420741, very frequent)
- RNF31 (ring finger protein 31): immunodeficiency 115 with autoinflammation (OMIM:620632, 1/2)
- RNU6ATAC (RNA, U6atac small nuclear): Mendez-Johnson immunoneurologic syndrome (OMIM:621585, 3/3)
- SASH3 (SAM and SH3 domain containing 3): immunodeficiency 102 (OMIM:301082, 2/5)
- SEC61A1 (SEC61 translocon subunit alpha 1): immunodeficiency, common variable, 15 (OMIM:620670, 10/11)
- SH2D1A (SH2 domain containing 1A): X-linked lymphoproliferative disease due to SH2D1A deficiency (OMIM:308240, 8/13)
- SLC19A1 (solute carrier family 19 member 1): immunodeficiency 114 (OMIM:620603, 3/3)
- SLC5A6 (solute carrier family 5 member 6): neurodegeneration, infantile-onset, biotin-responsive (OMIM:618973, 2/2)
- SON (SON DNA and RNA binding protein): ZTTK syndrome (ORPHA:500150, occasional)
- SP110 (SP110 nuclear body protein): hepatic veno-occlusive disease-immunodeficiency syndrome (OMIM:235550)
- SPI1 (Spi-1 proto-oncogene): agammaglobulinemia 10, autosomal dominant (OMIM:619707)
- SPINK5 (serine peptidase inhibitor Kazal type 5): Netherton syndrome (OMIM:256500, 1/1)
- SPPL2A (signal peptide peptidase like 2A): immunodeficiency 86 (OMIM:619549, 3/3)
- STIM1 (stromal interaction molecule 1): combined immunodeficiency due to STIM1 deficiency (OMIM:612783, 1/3)
- TCF3 (transcription factor 3): agammaglobulinemia 8b, autosomal recessive (OMIM:619824, 2/3)
- TCN2 (transcobalamin 2): transcobalamin II deficiency (OMIM:275350); Transcobalamin II deficiency (ORPHA:859, frequent)
- TLR8 (toll like receptor 8): immunodeficiency 98 with autoinflammation, X-linked (OMIM:301078, 5/6)
- TNFRSF11A (TNF receptor superfamily member 11a): autosomal recessive osteopetrosis 7 (OMIM:612301, 3/4)
- TNFRSF13B (TNF receptor superfamily member 13B): immunodeficiency, common variable, 2 (OMIM:240500, 4/5)
- TNFRSF13C (TNF receptor superfamily member 13C): immunodeficiency, common variable, 2 (OMIM:240500, 4/5); immunodeficiency, common variable, 4 (OMIM:613494, 2/2)
- TNFRSF9 (TNF receptor superfamily member 9): immunodeficiency 109 with lymphoproliferation (OMIM:620282, 1/2)
- TOM1 (target of myb1 membrane trafficking protein): immunodeficiency 85 and autoimmunity (OMIM:619510, 1/1)
- TONSL (tonsoku like, DNA repair protein): spondyloepimetaphyseal dysplasia, sponastrime type (OMIM:271510)
- TOP2B (DNA topoisomerase II beta): B-cell immunodeficiency, distal limb anomalies, and urogenital malformations (OMIM:609296, 6/6)
- TRMU (tRNA mitochondrial 2-thiouridylase): acute infantile liver failure due to synthesis defect of mtDNA-encoded proteins (OMIM:613070, 5/7)
- TYMS (thymidylate synthetase): digenic dyskeratosis congenita (OMIM:620040, 1/10)
- UNG (uracil DNA glycosylase): hyper-IgM syndrome type 5 (OMIM:608106, 3/3)
- VPS33A (VPS33A core subunit of CORVET and HOPS complexes): Mucopolysaccharidosis-like syndrome with congenital heart defects and hematopoietic disorders (ORPHA:505248, occasional)
- XIAP (X-linked inhibitor of apoptosis): X-linked lymphoproliferative disease due to SH2D1A deficiency (OMIM:308240, 8/13)
- ZBTB24 (zinc finger and BTB domain containing 24): immunodeficiency-centromeric instability-facial anomalies syndrome 2 (OMIM:614069, 7/7)

Genes in whose patients this phenotype was looked for and not seen (3):
- IL2RG : combined T cell and B cell immunodeficiency (OMIM:312863, 0/1)
- ORAI1 (ORAI calcium release-activated calcium modulator 1): combined immunodeficiency due to ORAI1 deficiency (OMIM:612782, 0/5)
- RFX5 : MHC class II deficiency 3 (OMIM:620816, 0/2)

Further genes annotated to more specific terms (15):
- KNSTRN (kinetochore localized astrin (SPAG5) binding protein)
- CD3G (CD3 gamma subunit of T-cell receptor complex)
- KMT2D (lysine methyltransferase 2D)
- MS4A1 (membrane spanning 4-domains A1)
- IKZF2 (IKAROS family zinc finger 2)
- ATP6AP1 (ATPase H+ transporting accessory protein 1)
- IVNS1ABP (influenza virus NS1A binding protein)
- RNF113A (ring finger protein 113A)
- SH3KBP1 (SH3 domain containing kinase binding protein 1)
- IFIH1 (interferon induced with helicase C domain 1)
- IRF4 (interferon regulatory factor 4)
- CD81 (CD81 molecule)
- SYK (spleen associated tyrosine kinase)
- KDM6A (lysine demethylase 6A)
- ADA (adenosine deaminase)

Phenotype: Decreased circulating IgG concentration
An abnormally decreased level of immunoglobulin G (IgG) in blood.
Identifier: HP:0004315
Synonyms: Decreased circulating IgG level; Decreased gamma-globin expression; Decreased IgG level; Decreased IgG level in blood; Decreased immunoglobulin G; Decreased serum IgG
Parent terms: is a Decreased circulating immunoglobulin concentration; is a Abnormal circulating IgG concentration
Child terms with annotated genes: Decreased circulating total IgG concentration (13); Decreased circulating IgG subclass concentration (16)
